Gene list: PMC2577137__F1
Species: Homo sapiens
Database: Harmonizome dataset PFOCR Pathway Figure Associations 2023
Description: Cross talk between PKA, PI3K/AKT and WNT/CTNNB1 intracellular signaling pathways (Pathway Figure Optical Character Recognition, )
Study: PMC2577137
Link: https://pfocr.wikipathways.org/figures/PMC2577137__F1.html
Set type: pathway

Genes (7):
PTEN, FOXO1, CTNNB1, FSHR, IGF1R, MTOR, IGF1
